Organism: Macaca mulatta
Source: Gene Ontology annotations
Aspect: cellular component
Evidence codes: IEA electronic annotation

Genes annotated directly (2):
- TAF1B (TATA-box binding protein associated factor, RNA polymerase I subunit B): part of, IEA
- TAF1A (TATA-box binding protein associated factor, RNA polymerase I subunit A): part of, IEA

Further genes annotated to more specific terms (3):
TAF1C TAF1D TBP

GO term: RNA polymerase I transcription regulator complex
A transcription factor complex that acts at a regulatory region of a gene transcribed by RNA polymerase I.
Identifier: GO:0000120
Parent terms: is a transcription regulator complex; is a nuclear protein-containing complex; part of nucleolus
Child terms with annotated genes: RNA polymerase transcription factor SL1 complex (5); RNA polymerase I core factor complex (2)
